Compound: carprofen
Species: Homo sapiens
Database: DSigDB
Evidence: approved drug, PubChem bioassay activity

Targets (2):
- HTT (huntingtin)
- PTGS2 (prostaglandin-endoperoxide synthase 2): IC50 0.1 uM; IC50 0.102 uM; IC50 3.9 uM; IC50 38.0 uM
